Therapeutic Target Database, successful target

Drugs by highest clinical status
Approved: Ganirelix (antagonist); Abarelix (modulator); Triptorelin; Leuprorelin acetate (agonist); Gonadorelin (agonist); Nafarelin (agonist); Cetrorelix (antagonist); Relugolix (antagonist); Elagolix sodium (antagonist); Degarelix (inhibitor)
Phase 3: AEZS-108 (modulator); GnRH (modulator); Elagolix (antagonist)
Phase 2: ASP-1707 (antagonist); KLH-2109 (agonist); ACYLINE (inhibitor); Ozarelix (modulator)
Phase 1/2: PEP-223/CoVaccine HT; VERU-100
Discontinued in Phase 2: TAK-013 (inhibitor); Antide (antagonist); Gonadimmune (modulator)
Discontinued in Phase 1: A-75998 (antagonist); Prostate cancer vaccine; NBI-42902 (inhibitor); Ramorelix (antagonist)
Preclinical: 5-(N,N-hexamethylene)-amiloride (modulator (allosteric modulator))
Terminated: D-26344 (inhibitor); D-21775 (modulator)
Investigative: furan-1 (antagonist); [D-Ncy(isopropyl)7]acyline (inhibitor); [D-Dap(CO-NH-OCH3)3]degarelix (inhibitor); LXT-101 (antagonist); [Ncy(isopropyl)7]acyline (inhibitor); AN-207 (inhibitor); T-98475 (inhibitor); [Ncy(SO,methyl)4]acyline (inhibitor); [Ncy(SO,methyl)10]acyline (inhibitor); [D-Ncy(SO,methyl)10]acyline (inhibitor); [D-Gln3,D-Ncy(isopropyl)7]acyline (inhibitor); [125I]cetrorelix (antagonist); [4Aph(CO-NH-OCH3)5,D-4Aph(CO-NH-OCH3)6]degarelix (inhibitor); [Ncy(SO,isopropyl)7]acyline (inhibitor); [D-Dap(CO-NH-OH)3]degarelix (inhibitor); detirelix (modulator); [D-Ncy(SO,isopropyl)7]acyline (inhibitor); AZALINE B (inhibitor); [4Aph(CO-NH-OH)5]degarelix (inhibitor); Org-30850 (modulator); [4Aph(CO-(C2H4O)3-C2H4-NH-CO-NH-OCH3)5]degarelix (inhibitor); AEZS-115 (antagonist); [D-Dab(CO-NH-OCH3)3]degarelix (inhibitor); antarelix (antagonist); PGlu-His-Trp-Ser-Tyr-Gly-Leu-Arg-Pro-Gly-NH2 (inhibitor); [4Aph(CO-NH-OCH3)5]degarelix (inhibitor); IN-3 (antagonist); [D-4Aph(CO-NH-OCH3)6]degarelix (inhibitor); [D-Gln3,Ncy(SO,isopropyl)7]acyline (inhibitor); [Ncy(methyl)4]acyline (inhibitor); [D-Ncy(methyl)4]acyline (inhibitor); [D-Ncy(methyl)10] acyline (inhibitor); [4Aph(CO-NH-(C2H4O)2-C2H5)5]degarelix (inhibitor); [Ncy(methyl)10]acyline (inhibitor); [D-4Aph(CO-NH-OH)6]degarelix (inhibitor); PGlu-His-Trp-Ser-His-D-Tyr-Leu-Arg-Pro-Gly-NH2 (inhibitor); [D-Dab(CO-NH-OH)3]degarelix (inhibitor); [Ncy(2-naphthyl)1]acyline (inhibitor); LHRH (inhibitor); [D-Gln3,Ncy(isopropyl)7]acyline (inhibitor); [D-Gln3,D-Ncy(SO,isopropyl)7]acyline (inhibitor); [D-4Aph(CO-NH-(C2H4O)2-C2H5)6]degarelix (inhibitor); [D-Gln3,D-Ncy(SO2,isopropyl)7]acyline (inhibitor); [D-Ncy(2-naphthyl)1]acyline (inhibitor); [D-Gln3,Ncy(SO2,isopropyl)7]acyline (inhibitor); [D-Ncy(SO,methyl)4]acyline (inhibitor); FD-1 (antagonist); WAY-207024 (inhibitor)

Function: Receptor for gonadotropin releasing hormone (GnRH) that mediates the action of GnRH to stimulate the secretion of the gonadotropic hormones luteinizing hormone (LH) and follicle-stimulating hormone (FSH). This receptor mediates its action by association with G-proteins that activate a phosphatidylinositol-calcium second messenger system. Isoform 2 may act as an inhibitor of GnRH-R signaling.
Class: GPCR rhodopsin
Synonyms: Hypothalamic gonadotropin-releasing hormone receptor; Gonadotrophin releasing hormone receptor; GnRH-R; GnRH receptor; GRHR
Gene: GNRHR
Target: Gonadotropin-releasing hormone receptor (GNRHR)
